Organism: Rattus norvegicus
Source: Gene Ontology annotations
Aspect: cellular component
Evidence codes: IBA biological aspect of ancestor; IEA electronic annotation; ISO sequence orthology; ISS sequence or structural similarity

Genes annotated directly (6):
- Smarcd2 (SWI/SNF related BAF chromatin remodeling complex subunit D2): part of, IEA
- Smarcb1 (SWI/SNF related BAF chromatin remodeling complex subunit B1): part of, IBA; ISO
- Smarcc1 (SWI/SNF related BAF chromatin remodeling complex subunit C1): part of, IBA; IEA; ISO
- Dpf1 (double PHD fingers 1): part of, ISS; IBA; ISO
- Smarca4 (SWI/SNF related BAF chromatin remodeling complex subunit ATPase 4): part of, ISS; ISO
- Actl6b (actin-like 6B): part of, ISS; ISO

Genes annotated directly: part of, ISO (4):
- Smarca2 (SWI/SNF related BAF chromatin remodeling complex subunit ATPase 2)
- Smarce1 (SWI/SNF related BAF chromatin remodeling complex subunit E1)
- Dpf3 (double PHD fingers 3)
- Ss18l1 (SS18L1 subunit of BAF chromatin remodeling complex)

Genes annotated directly: part of, IEA; ISO (5):
Smarcd1, Arid1b, Smarcc2, Arid1a, Smarcd3

GO term: nBAF complex
A SWI/SNF-type complex that is found in post-mitotic neurons, and in human contains actin and proteins encoded by the ARID1A/BAF250A or ARID1B/BAF250B, SMARCD1/BAF60A, SMARCD3/BAF60C, SMARCA2/BRM/BAF190B, SMARCA4/BRG1/BAF190A, SMARCB1/BAF47, SMARCC1/BAF155, SMARCE1/BAF57, SMARCC2/BAF170, DPF1/BAF45B, DPF3/BAF45C, ACTL6B/BAF53B genes. The nBAF complex along with CREST plays a role regulating the activity of genes essential for dendrite growth.
Identifier: GO:0071565
Parent terms: is a SWI/SNF superfamily-type complex
